# premalignant

Organism: Homo sapiens
Source: Harmonizome dataset GeneRIF Biological Term Annotations
Set type: biological term
Association: gene-biological term associations from literature-supported statements describing functions of genes
Measurement: association by literature curation

Genes (108):
- AGTR1 (angiotensin II receptor type 1)
- ALDH1A1 (aldehyde dehydrogenase 1 family member A1)
- ALOX5 (arachidonate 5-lipoxygenase)
- APEX1 (apurinic/apyrimidinic endodeoxyribonuclease 1)
- ATM (ATM serine/threonine kinase)
- B3GNT2 (UDP-GlcNAc:betaGal beta-1,3-N-acetylglucosaminyltransferase 2)
- BCL2 (BCL2 apoptosis regulator)
- BIN1 (bridging integrator 1)
- BPTF (bromodomain PHD finger transcription factor)
- BRCA1 (BRCA1 DNA repair associated)
- CAPG (capping actin protein, gelsolin like)
- CASP3 (caspase 3)
- CASP8 (caspase 8)
- CCND1 (cyclin D1)
- CD226 (CD226 molecule)
- CD3G (CD3 gamma subunit of T-cell receptor complex)
- CD44 (CD44 molecule (IN blood group))
- CDH1 (cadherin 1)
- CDKN1B (cyclin dependent kinase inhibitor 1B)
- CDKN2A (cyclin dependent kinase inhibitor 2A)
- CEACAM1 (CEA cell adhesion molecule 1)
- CLDN4 (claudin 4)
- COL11A1 (collagen type XI alpha 1 chain)
- COL1A1 (collagen type I alpha 1 chain)
- CTSB (cathepsin B)
- CTTN (cortactin)
- CXCL8 (C-X-C motif chemokine ligand 8)
- DLG1 (discs large MAGUK scaffold protein 1)
- EDNRB (endothelin receptor type B)
- EGFR (epidermal growth factor receptor)
- ENG (endoglin)
- EPOR (erythropoietin receptor)
- ERCC1 (ERCC excision repair 1, endonuclease non-catalytic subunit)
- ERCC2 (ERCC excision repair 2, TFIIH core complex helicase subunit)
- ETV6 (ETS variant transcription factor 6)
- EYA4 (EYA transcriptional coactivator and phosphatase 4)
- FADD (Fas associated via death domain)
- FGF2 (fibroblast growth factor 2)
- FGFR1 (fibroblast growth factor receptor 1)
- FLT1 (fms related receptor tyrosine kinase 1)
- GATA4 (GATA binding protein 4)
- GATA6 (GATA binding protein 6)
- GPC3 (glypican 3)
- GREM1 (gremlin 1, DAN family BMP antagonist)
- GSTM1 (glutathione S-transferase mu 1)
- GSTT1 (glutathione S-transferase theta 1)
- HAND2 (heart and neural crest derivatives expressed 2)
- HDAC1 (histone deacetylase 1)
- HIF1A (hypoxia inducible factor 1 subunit alpha)
- HLA-G (major histocompatibility complex, class I, G)
- HNRNPF (heterogeneous nuclear ribonucleoprotein F)
- HRAS (HRas proto-oncogene, GTPase)
- HSPA1B (heat shock protein family A (Hsp70) member 1B)
- ID1 (inhibitor of DNA binding 1)
- IGF1 (insulin like growth factor 1)
- IL1B (interleukin 1 beta)
- IL1RN (interleukin 1 receptor antagonist)
- IL6 (interleukin 6)
- KRT15 (keratin 15)
- KRT17 (keratin 17)
- KRT5 (keratin 5)
- LCN2 (lipocalin 2)
- LEF1 (lymphoid enhancer binding factor 1)
- MAPK3 (mitogen-activated protein kinase 3)
- MCM2 (minichromosome maintenance complex component 2)
- MDM2 (MDM2 proto-oncogene)
- MGMT (O-6-methylguanine-DNA methyltransferase)
- MIR31 (microRNA 31)
- MKI67 (marker of proliferation Ki-67)
- MLH1 (mutL homolog 1)
- MSH2 (mutS homolog 2)
- MSI1 (musashi RNA binding protein 1)
- MYBL2 (MYB proto-oncogene like 2)
- MYC (MYC proto-oncogene, bHLH transcription factor)
- NET1 (neuroepithelial cell transforming 1)
- NFE2L2 (NFE2 like bZIP transcription factor 2)
- PAX2 (paired box 2)
- PKM (pyruvate kinase M1/2)
- PPP1R1B (protein phosphatase 1 regulatory inhibitor subunit 1B)
- PROM1 (prominin 1)
- PTEN (phosphatase and tensin homolog)
- PTGS2 (prostaglandin-endoperoxide synthase 2)
- RALA (RAS like proto-oncogene A)
- RASSF1 (Ras association domain family member 1)
- RB1 (RB transcriptional corepressor 1)
- RBMX (RNA binding motif protein X-linked)
- RREB1 (ras responsive element binding protein 1)
- RUNX1 (RUNX family transcription factor 1)
- SDC1 (syndecan 1)
- SEPTIN1 (septin 1)
- SFRP1 (secreted frizzled related protein 1)
- SLC39A3 (solute carrier family 39 member 3)
- SSTR3 (somatostatin receptor 3)
- SSTR4 (somatostatin receptor 4)
- SSTR5 (somatostatin receptor 5)
- ST3GAL4 (ST3 beta-galactoside alpha-2,3-sialyltransferase 4)
- STK11 (serine/threonine kinase 11)
- TERT (telomerase reverse transcriptase)
- TGFB1 (transforming growth factor beta 1)
- TGFBR2 (transforming growth factor beta receptor 2)
- TNF (tumor necrosis factor)
- TNFSF10 (TNF superfamily member 10)
- TP53 (tumor protein p53)
- TP63 (tumor protein p63)
- TP73 (tumor protein p73)
- TRPV4 (transient receptor potential cation channel subfamily V member 4)
- VEGFA (vascular endothelial growth factor A)
- XBP1 (X-box binding protein 1)
